# DNA-dependent protein kinase complex

Organism: Gallus gallus
Source: Gene Ontology annotations
Aspect: cellular component
Evidence codes: IEA electronic annotation

A protein complex that is involved in the repair of DNA double-strand breaks and, in mammals, V(D)J recombination events. It consists of the DNA-dependent protein kinase catalytic subunit (DNA-PKcs) and the DNA end-binding heterodimer Ku.

Genes annotated directly (3):
- PRKDC (protein kinase, DNA-activated, catalytic polypeptide): part of, IEA
- XRCC5 (X-ray repair cross complementing 5): part of, IEA
- UVRAG (UV radiation resistance associated): colocalizes with, IEA

Identifier: GO:0070418
Synonyms: DNA-PK complex; DNA-PK-Ku antigen complex
Parent terms: is a nuclear protein-containing complex; is a serine/threonine protein kinase complex
